Phenotype: abolished succinate dehydrogenase (ubiquinone) activity
Species: Schizosaccharomyces pombe
Database: PomBase single-locus phenotype annotations
Description: A molecular function phenotype in which succinate dehydrogenase (ubiquinone) activity is absent.
Identifier: FYPO:0003323
Synonyms: succinate dehydrogenase (ubiquinone) activity abolished
Parent terms: is a abolished catalytic activity; is a abnormal succinate dehydrogenase (ubiquinone) activity

Genes whose perturbation gives this phenotype (1):
- coq8 (protein kinase COQ8): coq8delta (deletion, Enzyme assay data) PMID:8668131
